Organism: Homo sapiens
Source: DisGeNET, curated associations
Class: Disease or Syndrome

Associated genes (4):
- XRCC1 (X-ray repair cross complementing 1): score 0.34; CTD; 1 papers
- CSF3 (colony stimulating factor 3): score 0.31; CTD; 1 papers
- NBN (nibrin): score 0.31; CTD; 1 papers
- IFNA2 (interferon alpha 2): score 0.30; CTD; 1 papers

Disease: Oral Mucositis
UMLS: C1568868
